# autosomal recessive chronic granulomatous disease 5

Organism: Rattus norvegicus
Source: Rat Genome Database disease ontology annotations
Evidence codes: ISO sequence orthology

A chronic granulomatous disease characterized by autosomal recessive inheritance that has material basis in mutation in the CYBC1 gene on chromosome 17q25.

Genes annotated directly (1):
- Cybc1 (cytochrome b-245 chaperone 1): ISO from OMIM; ISO from ClinVar PMID:17576681

Identifier: DOID:0070368
Synonyms: CGD5; chronic granulomatous disease due to CYBC1 deficiency
Parent terms: is a autosomal recessive disease; is a chronic granulomatous disease
